Organism: Homo sapiens
Source: Harmonizome dataset GDSC Cell Line Gene Expression Profiles
Set type: cell line
Association: gene-cell line associations by differential expression of gene across cell lines
Measurement: gene expression by microarray

High expression (361):
DEFA4, PUS1, TMBIM4, H6PD, TSKS, APAF1, CACNB1, NUDT7, SPN, MPHOSPH9, AZU1, LAIR1, DMXL2, ICE2, CLEC11A, PDZD7, ADPGK, MLC1, CTSG, CARD9, ZFR, DEFB1, HOMER3, MPO, HAL,
MAN2C1, CLN6, FBXO22, DIP, ERLIN1, GIT2, ERP29, AHSA2P, OR11A1, PRTN3, TUBGCP3, LOC155060, ANAPC5, P2RX1, LOC202181, CCDC59, TNN, IL17RA, INPP5E, LARS1, ZNF516, CXCR2, ZNF84, ITGAL, ELANE,
CHFR, EMILIN2, N4BP2L2, CD209, DEFA6, IRAK4, BRCA2, FRY, FOXP1, TROAP, NLRP3, DRC8, ARL8B, ZNF767P, MAN2B1, RREB1, NUCB2, IMPA2, OGT, CFD, SLC25A15, MSH4, TGM5, FES, F13A1,
TPSAB1, SUZ12P1, ARHGEF18, VENTX, ARPC3, SLTM, NXF3, CYP2A6, CAPZA1, LTC4S, RASSF1, RAD51D, GCGR, FCAR, CEP152, GTF3A, STIM1, CCR2, DGKZ, NCOA4, CAMKK2, SPI1, GFI1, IL23A, GPN3,
PHC3, KLHL29, MPHOSPH8, VPS37A, ZCCHC8, IRF8, PPP1R12A, BRAP, EP400, KDM3B, GLRA1, RNF41, EXOC3, ZDHHC6, TLR2, SMARCC2, RAB27A, STAR, MS4A3, LMO4, CLTCL1, DCLRE1C, ZMYM1, VPS53, CYSLTR1,
FAAH, EEF1G, ARL6IP4, TDRD7, BLM, HADHA, HCK, BARX1, CNTN2, PFDN5, FASTKD1, CHSY1, ZNF611, ZKSCAN3, ZNF768, DOK1, OCLM, CYP3A4, FUT7, DIS3, VPS33A, LILRB4, HHLA2, DENND3, CNTRL,
MYO1F, ATF5, MFSD1, LY86, INTS6, RNASE3, LYST, FUS, GZMH, CEBPA, DBF4B, XPOT, GTF2H3, ZNF271P, CCNA1, RPS17, BTG1, NEK3, BIN2, POLG, GPR21, CDK13, ADA2, MUS81, SREK1IP1,
MRPL33, TARBP1, PCBP3, VPS13C, HCG18, KBTBD11, LRCH4, FUT4, MCRS1, PSPC1, PIAS1, LPAR4, YEATS4, PCNX1, NEIL3, LRRC2, PRRC2A, RFC5, ZNF160, GMIP, NT5M, LILRA2, GLYR1, C2CD5, PIK3CB,
GABPB1-IT1, HIPK1, MSL2, PIK3CD, MORF4L1, LTB4R, NAGA, NR1I2, SULT1A3, RPL29, TRPM2, ARFGAP2, GPC3, RNASEH2B, NIPSNAP3B, PECAM1, NF1, CD33, ZNF26, PARL, MGC12488, P2RX7, NXPE3, EEF1B2, LST1,
RNASE2, BTAF1, COL9A2, MARS1, LYL1, NSUN5P1, QTGAL, FCGR1A, RETN, NCF4, ATXN2L, GRK2, MNDA, BST1, ITGAX, AGAP4, SUGP2, PRR13, GJC2, C5, TBC1D2B, ACTR2, RPS8, FCER2, ASB8,
PHF7, MAP2K7, TNFRSF1B, SELPLG, CIT, FANCA, ATP8B4, RPL6, PHKB, BRD1, PCOLCE2, DUT, ADGRA2, MYCBP2, RPS6, RBM10, TMPO, CASP2, ENOSF1, PRG1, PTPN6, TTBK2, HMG20A, ARHGEF1, FGF17,
ANKMY1, MGRN1, MLST8, MKNK1, LARP4B, DEPDC5, CSF3R, FOXN1, CEP192, RPS27L, M6PR, RNH1, SRRM1, PAPOLG, LIM2, NAA16, LAT2, ITFG2, FLCN, DAZAP2, AKAP8, DPP8, TYROBP, RPL4, CRYAA,
ZDHHC3, RPS10, DCUN1D2, RPS3, RNPEP, PLEK, CPAP, NXT2, PITPNM3, TEF, PMS1, TBC1D10B, ZNF14, PDCL, BRCA1, IRAK3, AAK1, PLA2G2F, TNFAIP8, VAMP8, R3HDM2, PSMB10, CST3, DHX30, SFSWAP,
PHF2, SRSF6, CYP27B1, SHMT2, FLT3, ASGR2, SH3BP2, EWSR1, TRAPPC10, PABPN1, PILRA, ORM1, GJA5, PUM2, BAX, FCER1G, PTGER2, LOC399491, RPL31, SGK3, PHB2, H1-5, PPP6R1, SEC31B, KRR1,
KAT8, NFATC2IP, LPO, RPL37, SPG11, DFFA, USP20, FBXL4, ANAPC2, DDO, XRCC3

Low expression (174):
PSMA7, CISD1, EPN2, ABHD4, FNBP1L, PLXNA3, GPR137, ARFGEF2, CDS2, VAPB, GGTLC1, MFN1, FMOD, METTL9, SNX9, HMGB3, NELFCD, DSTN, NDUFS5, BCAR3, BTG3, TAF1A, ARL4C, SOX15, ARPC1A,
MEAK7, PLD2, DOK4, SNAP29, PARD3, TRIO, SH3BP5, ANXA5, CREBBP, MYT1, CXADR, MYO1B, SERPINI1, MAP1LC3B, DDAH2, PTGIS, DMPK, DYNLT1, RRAS2, GABARAPL1, DMWD, ANGPTL2, GFPT1, CD59, MAP3K14,
TGFBR3, LAMA5, ZNF239, BCAS4, FRZB, HMOX1, NME7, ABLIM1, EPS8, MARCKSL1, LIN7B, SEC14L2, PTENP1, GTF2H5, SH3BGR, NUAK1, TMEM132A, ZNF668, SYTL2, NR2F6, KLF4, LSM14B, KANK2, PTPRA, PYCR1,
GNAS, LGMN, TRAF4, CSTB, TCP1, MOCS3, PPP1R13B, TMCO1, LAMB2, PPP1R3C, ELL2, TUFT1, SGCB, RHOC, EIF3I, SEC61G, CLU, SYNE2, RBFOX2, PDHX, ID3, LRRC42, PARD6A, AFF4, DLGAP4,
CTSF, LTBP3, ADK, SCARA3, PTPN1, ATP5F1E, ARHGAP29, DSE, SIPA1L1, JAKMIP2, F12, COL4A3, MICAL3, FJX1, NRSN2, SLC2A8, RORA, SLC25A4, CFTR, ZNF157, TM4SF1, FZD3, GJC1, MRPS15, HRK,
NEK11, KIAA0513, DIPK1A, SRD5A1, RAPGEF5, ADGRL2, TSG101, IL11, BDNF, HSPA6, RABGGTB, YTHDF1, ELOC, RC3H2, MAL, SGPL1, ZFHX4, TUBB6, ERN2, AP1G1, SVEP1, SPINT2, PSAT1, TUBB2A, LPA,
SLC38A1, WFS1, MLPH, PRAMEF5, MAP2K6, CD163, PRKCH, WNT3, MRPS17, ASAP3, MDK, SERPINE2, TMEFF1, MACF1, ADGRA3, BNIP3L, PRRG2, HAS2, FHL2, KLF6, MMP16, MBD5, HES1, HAS1

Gene list: ML-2
